Seckel syndrome 10
Homo sapiens, GenCC gene-disease validity submissions

Identifier: MONDO:0014991

Genes (1):
- NSMCE2 (NSE2 SUMO ligase component of SMC5/6 complex): moderate (autosomal recessive, ClinGen) PMID:25105364 PMID:33200984; strong (autosomal recessive, Labcorp Genetics (formerly Invitae)) PMID:25058500 PMID:25105364; moderate (autosomal recessive, PanelApp Australia) PMID:25105364
